# transcription elongation by RNA polymerase I

Organism: Sus scrofa
Source: Gene Ontology annotations
Aspect: biological process
Evidence codes: IBA biological aspect of ancestor; IEA electronic annotation

The extension of an RNA molecule after transcription initiation and promoter clearance at an RNA polymerase I specific promoter by the addition of ribonucleotides catalyzed by RNA polymerase I.

Genes annotated directly (4):
- POLR1D (RNA polymerase I and III subunit D): involved in, IBA; IEA
- POLR1E (RNA polymerase I subunit E): involved in, IBA; IEA
- POLR1F (RNA polymerase I subunit F): involved in, IBA; IEA
- POLR2E (RNA polymerase II, I and III subunit E): involved in, IBA

Genes annotated directly: involved in, IEA (6):
POLR1A, POLR1G, POLR2K, POLR1H, POLR2F, POLR1C

Identifier: GO:0006362
Synonyms: RNA elongation from Pol I promoter; transcription elongation from RNA polymerase I promoter
Parent terms: is a DNA-templated transcription elongation; part of transcription by RNA polymerase I
